GO term: dihydroneopterin aldolase activity
Species: Candida tropicalis MYA-3404
Database: Gene Ontology annotations
Description: Catalysis of the reaction: 2-amino-4-hydroxy-6-(D-erythro-1,2,3-trihydroxypropyl)-7,8-dihydropteridine = 2-amino-4-hydroxy-6-hydroxymethyl-7,8-dihydropteridine + glycolaldehyde.
Identifier: GO:0004150
Parent terms: is a aldehyde-lyase activity
Aspect: molecular function
Evidence codes: IEA electronic annotation

Genes annotated directly (1):
- FOL1 (trifunctional dihydropteroate synthetase/dihydrohydroxymethylpterin pyrophosphokinase/dihydroneopterin aldolase): enables, IEA
